# farnesylated protein binding

Organism: Rattus norvegicus
Source: Gene Ontology annotations
Aspect: molecular function
Evidence codes: ISO sequence orthology

Binding to a farnesylated protein.

Genes annotated directly (1):
- Aipl1 (AIP like 1 HSP90 co-chaperone): enables, ISO

Identifier: GO:0001918
Parent terms: is a protein binding
